ALDOA (Homo sapiens): relations recorded in curated interaction databases

ALDOA interacts with AAR2 (BioGRID) [PMID 28515276]; AARS1 (HPRD) [PMID 16263121]; ACAA2 (BioGRID) [PMID 26344197]; ACE2 (BioGRID) [PMID 36584595]; ACO2 (BioGRID) [PMID 26344197]; ACTG1 (HPRD) [PMID 16263121]; ACTN1 (HPRD) [PMID 16263121]; ACTN4 (BioGRID) [PMID 26344197]; ADI1 (BioGRID) [PMID 26344197]; ADRB2 (BioGRID) [PMID 24561123]; AGO2 (BioGRID) [PMID 29955039]; AGR2 (BioGRID) [PMID 30575818, 31436131]; AHCY (IntAct) [PMID 28877994]; AHSA1 (BioGRID) [PMID 26693507]; AIMP2 (BioGRID) [PMID 35546148]; AKT1 (BioGRID) [PMID 16027165]; ALDOB (BioGRID) [PMID 21988832, 33961781]; ALDOC (IntAct/BioGRID) [PMID 22863883, 22939629, 25416956, 25910212, 26186194, 26344197 and 6 more]; ANXA1 (BioGRID) [PMID 31536960]; APEX1 (BioGRID) [PMID 28986522]; AQP1 (IntAct) [PMID 23219802]; ARHGDIA (BioGRID) [PMID 26344197]; ASS1 (BioGRID) [PMID 26344197]; ATF1 (BioGRID) [PMID 25192599]; ATF2 (IntAct/BioGRID) [PMID 22304920].
ALDOA interacts with ATG5 (BioGRID) [PMID 33024031]; ATP5PF (BioGRID) [PMID 26344197]; ATP6V1E1 (BioGRID/HPRD) [PMID 11399750]; ATXN3 (BioGRID) [PMID 30455355]; BAP1 (BioGRID) [PMID 35446349]; BCAM (IntAct) [PMID 23219802]; BCAR1 (IntAct) [PMID 28007913]; BCAT2 (BioGRID) [PMID 21988832]; BGLT3 (BioGRID) [PMID 32347575]; BIRC3 (BioGRID) [PMID 30948266]; BRAF (BioGRID) [PMID 27684187]; BRCA1 (BioGRID) [PMID 26831064]; BTF3 (BioGRID) [PMID 33644029]; CACNA1A (IntAct/BioGRID) [PMID 21078624]; CALR (BioGRID) [PMID 24981860]; CAPZB (BioGRID) [PMID 35271311]; CARM1 (IntAct/BioGRID) [PMID 28514442, 33961781]; CCNF (BioGRID) [PMID 36114006]; CDC34 (BioGRID) [PMID 29564676]; CDC73 (BioGRID) [PMID 27462432]; CDH1 (BioGRID) [PMID 25468996]; CDK2 (BioGRID) [PMID 21319273, 26344197]; CDK2AP1 (IntAct/BioGRID) [PMID 26496610]; CEP78 (BioGRID) [PMID 24981860]; CFL1 (BioGRID) [PMID 26344197].
ALDOA interacts with CFL2 (BioGRID) [PMID 35831314]; CFTR (IntAct/BioGRID) [PMID 26618866, 29924966, 31324722, 36012204]; CHMP4C (BioGRID) [PMID 31586073]; CKB (BioGRID) [PMID 24981860, 26344197]; CKMT1A (BioGRID) [PMID 26344197]; CKMT1B (BioGRID) [PMID 26344197]; CKMT2 (BioGRID) [PMID 26344197]; COLEC10 (HPRD) [PMID 16236267]; COX4I1 (BioGRID) [PMID 26344197]; CRYAB (IntAct) [PMID 26465331]; CRYZ (BioGRID) [PMID 31536960]; CS (BioGRID) [PMID 22863883]; CTTN (IntAct) [PMID 28877994]; CUL2 (IntAct/BioGRID) [PMID 21145461]; CUL3 (IntAct/BioGRID) [PMID 21145461, 35563538]; CUL4B (IntAct/BioGRID) [PMID 21145461]; CYTH2 (BioGRID) [PMID 21307348]; DDRGK1 (BioGRID) [PMID 32807901]; DDX24 (BioGRID) [PMID 35864588]; DDX39B (BioGRID) [PMID 24981860, 32989256]; DNM1L (IntAct/BioGRID) [PMID 29128334]; DRC1 (IntAct/BioGRID) [PMID 26496610]; DSCR9 (IntAct) [PMID 35914814]; DUT (BioGRID) [PMID 26344197]; DYNLL1 (HPRD) [PMID 14760703].
ALDOA interacts with ECHS1 (BioGRID) [PMID 26344197]; EEF2 (HPRD) [PMID 16263121]; EFTUD2 (BioGRID) [PMID 28515276]; EGFR (IntAct/BioGRID) [PMID 20029029, 31980649]; EIF3H (HPRD) [PMID 16263121]; EIF3M (HPRD) [PMID 16263121]; EMC1 (BioGRID) [PMID 27342126]; EMC4 (BioGRID) [PMID 27342126]; ENO1 (IntAct/BioGRID) [PMID 23414517, 26344197]; ENO3 (IntAct/BioGRID) [PMID 23414517]; EP300 (BioGRID) [PMID 33742100]; ERBB2 (IntAct/BioGRID) [PMID 31980649]; ERBB3 (IntAct/BioGRID) [PMID 31980649]; ERBB4 (IntAct/BioGRID) [PMID 31980649]; ESR2 (BioGRID) [PMID 29509190]; EZH2 (BioGRID) [PMID 36517590]; FABP5 (BioGRID) [PMID 26344197]; FANCA (BioGRID) [PMID 14499622]; FANCD2 (BioGRID) [PMID 31180492]; FASN (HPRD) [PMID 16263121]; FBXW7 (BioGRID) [PMID 36159747]; FGD5 (BioGRID) [PMID 33762435]; FH (BioGRID) [PMID 26344197]; FKBP2 (BioGRID) [PMID 26344197, 31536960]; FKBP7 (BioGRID) [PMID 26344197].
ALDOA interacts with FLCN (BioGRID) [PMID 28656962]; FLNA (HPRD) [PMID 16263121]; FLOT1 (IntAct) [PMID 23219802]; FLOT2 (IntAct) [PMID 23219802]; FN1 (IntAct/BioGRID) [PMID 19738201]; FNDC3A (BioGRID) [PMID 32963011]; FOLR1 (BioGRID) [PMID 34185411]; FOXO1 (BioGRID) [PMID 36964488]; FUS (BioGRID) [PMID 25192599]; FZR1 (BioGRID) [PMID 33306668]; GABARAPL1 (BioGRID) [PMID 35831314]; GALNT6 (IntAct/BioGRID) [PMID 21988832]; GAPDH (IntAct/BioGRID/HPRD) [PMID 16263121, 23219802, 26344197, 31536960]; GLO1 (BioGRID) [PMID 26344197]; GNAI2 (HPRD) [PMID 16263121]; GPD1L (BioGRID) [PMID 26344197]; GPD2 (HPRD) [PMID 6406231]; GPX4 (BioGRID) [PMID 26344197]; H2AX (IntAct/BioGRID) [PMID 20000738]; HADH (BioGRID) [PMID 31536960]; HBP1 (BioGRID) [PMID 29911972]; HDAC5 (BioGRID) [PMID 21081666]; HDAC6 (BioGRID) [PMID 35676659]; HDLBP (BioGRID) [PMID 36244648]; HEXIM1 (BioGRID) [PMID 29845934].
ALDOA interacts with HNRNPA1 (BioGRID) [PMID 25324306]; HSD17B10 (BioGRID) [PMID 22496890, 26344197]; HSF1 (BioGRID) [PMID 36339263]; HSP90AA1 (BioGRID) [PMID 16263121]; HSP90AB1 (IntAct/BioGRID/HPRD) [PMID 16263121]; HSP90B1 (BioGRID) [PMID 24981860]; HSPA1A (BioGRID/HPRD) [PMID 16263121, 32687490]; HSPA1B (BioGRID/HPRD) [PMID 16263121, 32687490]; HSPA7 (BioGRID) [PMID 32687490]; HSPA8 (BioGRID) [PMID 32687490]; HSPB2 (IntAct/BioGRID) [PMID 26465331]; HSPD1 (BioGRID) [PMID 22939629]; HSPE1 (BioGRID) [PMID 26344197]; HSPH1 (HPRD) [PMID 16263121]; HTT (IntAct/BioGRID) [PMID 25959826, 32814053]; HUWE1 (BioGRID) [PMID 25147182]; IARS2 (HPRD) [PMID 16263121]; IFNA4 (IntAct/BioGRID) [PMID 25416956]; IMPA2 (BioGRID) [PMID 26344197]; IQCB1 (IntAct/BioGRID) [PMID 21565611]; ISG15 (BioGRID) [PMID 16009940, 33024031]; ISYNA1 (BioGRID) [PMID 26344197]; ITGA4 (BioGRID) [PMID 22623428]; JOSD2 (BioGRID) [PMID 33082514]; JUN (IntAct) [PMID 25609649].
ALDOA interacts with JUP (BioGRID) [PMID 27684187]; KCNAB2 (BioGRID) [PMID 26344197]; KCTD9 (BioGRID) [PMID 36055981]; KIAA1549 (BioGRID) [PMID 27684187]; LCOR (IntAct) [PMID 35914814]; LDHA (BioGRID/HPRD) [PMID 16263121, 26344197]; LGALS1 (BioGRID) [PMID 22939629]; LGALS9 (BioGRID) [PMID 31995728]; LIG4 (BioGRID) [PMID 22990118]; LINC01554 (BioGRID) [PMID 30809309]; LMAN1 (BioGRID) [PMID 26344197]; LOXL2 (BioGRID) [PMID 31409639]; LRRK2 (IntAct/BioGRID) [PMID 31046837]; LTA4H (BioGRID) [PMID 26344197]; MAP1LC3B (BioGRID) [PMID 29149599]; MAP2K7 (BioGRID) [PMID 26344197]; MAPK13 (IntAct) [PMID 19135240]; MAPT (IntAct) [PMID 26269332, 35063084]; MARCKS (BioGRID) [PMID 24981860]; MCM2 (BioGRID) [PMID 25963833]; MDH1 (HPRD) [PMID 16263121]; MDH2 (BioGRID) [PMID 31536960]; METTL14 (IntAct/BioGRID) [PMID 29507755, 36597993]; MKI67 (IntAct/BioGRID) [PMID 26949251]; MLH1 (IntAct/BioGRID) [PMID 20706999].
ALDOA interacts with MSX2 (BioGRID) [PMID 35356984]; MT3 (BioGRID) [PMID 35503771]; MTHFD1 (HPRD) [PMID 16263121]; MYC (BioGRID) [PMID 29467282]; MYG1 (HPRD) [PMID 16263121]; MYH7B (BioGRID) [PMID 26344197]; MYH9 (HPRD) [PMID 16263121]; MYOC (BioGRID/HPRD) [PMID 16289162]; NAA40 (BioGRID) [PMID 33916271]; NANS (HPRD) [PMID 16263121]; NAPA (IntAct) [PMID 28877994]; NAPG (IntAct) [PMID 28877994]; NCAPH (IntAct/BioGRID) [PMID 26496610]; NCSTN (IntAct/BioGRID) [PMID 26496610]; NDN (IntAct/BioGRID) [PMID 32529326]; NDUFS4 (BioGRID) [PMID 26344197]; NFX1 (BioGRID) [PMID 31059266]; NGB (BioGRID) [PMID 31405213]; NLRP7 (BioGRID) [PMID 33838681]; NME1 (BioGRID) [PMID 35831314]; NMRAL1 (BioGRID) [PMID 31796584]; NTRK1 (BioGRID) [PMID 25921289]; NUMA1 (HPRD) [PMID 16263121]; NXF1 (BioGRID) [PMID 34133714]; OGT (BioGRID) [PMID 32994395].
ALDOA interacts with OSBPL10 (IntAct/BioGRID) [PMID 19615732]; OTUB1 (IntAct) [PMID 26752685]; PAK4 (IntAct) [PMID 29100370]; PCDH7 (BioGRID) [PMID 36762613]; PCNA (IntAct/BioGRID) [PMID 20849852]; PDIA3 (BioGRID) [PMID 24981860]; PER2 (BioGRID) [PMID 35122331]; PFKM (BioGRID) [PMID 33082514]; PGAM2 (BioGRID) [PMID 26344197]; PGK1 (BioGRID/HPRD) [PMID 16263121, 22939629, 26344197]; PGR (IntAct) [PMID 33846359]; PHGDH (IntAct/BioGRID) [PMID 28877994, 33082514]; PIAS4 (BioGRID) [PMID 21988832]; PIH1D1 (BioGRID) [PMID 28515276]; PINK1 (BioGRID) [PMID 31300519]; PKM (BioGRID/HPRD) [PMID 16263121, 26344197]; PLD2 (BioGRID/HPRD) [PMID 11876650]; PLEKHA4 (BioGRID) [PMID 31091453]; PLEKHA7 (IntAct) [PMID 28877994]; PML (BioGRID) [PMID 34795231]; PPIF (BioGRID) [PMID 31536960]; PPP1CA (IntAct) [PMID 25593058]; PPP1R15A (IntAct) [PMID 29109149]; PREP (BioGRID) [PMID 26344197]; PRKDC (HPRD) [PMID 16263121].
ALDOA interacts with PRKN (IntAct/BioGRID) [PMID 25959826, 32929329, 35256949, 35509820]; PRNP (IntAct) [PMID 28671123]; PRPF8 (BioGRID) [PMID 28515276]; PSAT1 (HPRD) [PMID 16263121]; PSMA3 (BioGRID) [PMID 22079093]; PSMB5 (HPRD) [PMID 16263121]; PSMD4 (BioGRID) [PMID 12601813]; RAB4A (BioGRID) [PMID 37232246]; RAD52 (IntAct/BioGRID) [PMID 19338310]; RAF1 (BioGRID) [PMID 36244648]; RAN (BioGRID) [PMID 34133714]; RANBP9 (BioGRID) [PMID 34383978]; RBM39 (BioGRID) [PMID 28302793]; RECQL4 (BioGRID) [PMID 29229926]; RIGI (BioGRID) [PMID 32513696]; RIN3 (IntAct/BioGRID) [PMID 32552912]; RMND5A (BioGRID) [PMID 29911972]; RNF4 (BioGRID) [PMID 29180619]; RNF8 (BioGRID) [PMID 35831895]; RPL5 (HPRD) [PMID 16263121]; RPL7 (HPRD) [PMID 16263121]; RPLP0 (HPRD) [PMID 16263121]; RPN1 (IntAct) [PMID 28877994]; RPRD1B (IntAct) [PMID 28877994]; RPS3A (HPRD) [PMID 16263121].
ALDOA interacts with RPS4X (HPRD) [PMID 16263121]; RPS4Y1 (BioGRID) [PMID 33961781]; RPS6 (HPRD) [PMID 16263121]; RPSA (IntAct/HPRD) [PMID 16263121, 28877994]; RRBP1 (IntAct) [PMID 28877994]; RSPRY1 (IntAct) [PMID 28877994]; SAFB (IntAct) [PMID 28877994]; SDC4 (IntAct) [PMID 28877994]; SEC13 (IntAct) [PMID 28877994]; SEC23A (IntAct) [PMID 28877994]; SEC23B (IntAct) [PMID 28877994]; SEC24C (IntAct) [PMID 28877994]; SEH1L (IntAct) [PMID 28877994]; SEMA7A (IntAct) [PMID 28877994]; SEPHS1 (IntAct) [PMID 28877994]; SEPTIN2 (IntAct) [PMID 28877994]; SEPTIN7 (IntAct) [PMID 28877994]; SERF2 (HPRD) [PMID 16263121]; SERPINH1 (IntAct) [PMID 28877994]; SET (IntAct) [PMID 28877994]; SETD1A (IntAct) [PMID 28877994]; SF1 (IntAct) [PMID 28877994]; SFPQ (IntAct) [PMID 28877994]; SGF29 (IntAct) [PMID 28877994]; SGTA (IntAct) [PMID 28877994].
ALDOA interacts with SH3GL1 (IntAct) [PMID 28877994]; SH3KBP1 (IntAct) [PMID 28877994]; SHANK3 (IntAct/BioGRID) [PMID 21653829]; SHKBP1 (IntAct) [PMID 28877994]; SIPA1L3 (IntAct) [PMID 28877994]; SLBP (IntAct) [PMID 28877994]; SLC15A3 (IntAct/BioGRID) [PMID 30833792]; SLC22A1 (BioGRID) [PMID 31318583]; SLC2A1 (IntAct) [PMID 23219802]; SLC40A1 (IntAct) [PMID 23219802]; SLC4A1 (IntAct) [PMID 23219802]; SMN1 (IntAct) [PMID 28877994]; SMN2 (IntAct) [PMID 28877994]; SMTN (IntAct) [PMID 28877994]; SNRNP70 (IntAct) [PMID 28877994]; SNW1 (IntAct) [PMID 28877994]; SNX9 (IntAct) [PMID 28877994]; SOAT1 (IntAct/BioGRID) [PMID 29128334]; SOD1 (IntAct/BioGRID) [PMID 24981860, 29128334]; SOD2 (BioGRID) [PMID 26344197]; SORBS1 (IntAct) [PMID 28877994]; SORBS2 (IntAct) [PMID 28877994]; SPG11 (IntAct); SPINT1 (IntAct) [PMID 28877994]; SPTAN1 (IntAct/HPRD) [PMID 16263121, 28877994].
ALDOA interacts with SPTBN1 (IntAct) [PMID 28877994]; SQSTM1 (IntAct) [PMID 28877994]; SRC (IntAct) [PMID 28877994]; SRPK2 (BioGRID) [PMID 26167880]; SRRM2 (IntAct) [PMID 28877994]; SRRT (IntAct) [PMID 28877994]; SSR1 (IntAct) [PMID 28877994]; STIP1 (BioGRID) [PMID 33239621]; STOM (IntAct) [PMID 23219802]; STOML2 (IntAct) [PMID 28877994]; STON2 (IntAct) [PMID 28877994]; SUMO2 (BioGRID) [PMID 24981860, 26344197]; SUMO4 (BioGRID) [PMID 26344197]; SUZ12 (BioGRID) [PMID 24457600]; TAGLN (BioGRID) [PMID 26344197]; TAGLN2 (BioGRID) [PMID 26344197]; TALDO1 (BioGRID) [PMID 26344197, 35831314]; TCP1 (HPRD) [PMID 16263121]; TENT5C (BioGRID) [PMID 32963011]; TERF1 (IntAct/BioGRID) [PMID 21044950]; TFAP2A (IntAct) [PMID 24835590]; TFCP2 (BioGRID) [PMID 31501420]; TGFBR2 (BioGRID) [PMID 28443643]; TGM2 (HPRD) [PMID 1353685]; TKT (BioGRID) [PMID 26344197].
ALDOA interacts with TNPO3 (BioGRID) [PMID 22863883]; TPI1 (BioGRID) [PMID 24981860]; TPM3 (HPRD) [PMID 16263121]; TRAP1 (BioGRID) [PMID 26344197]; TRIM23 (BioGRID) [PMID 35844135]; TRIM24 (IntAct/BioGRID) [PMID 24981860]; TRIM25 (IntAct/BioGRID) [PMID 22810585, 29117863]; TRIM37 (BioGRID) [PMID 33194618]; TRIM63 (BioGRID) [PMID 15967462]; TRIM67 (BioGRID) [PMID 36215168]; TUBB (HPRD) [PMID 8103323]; UBA1 (HPRD) [PMID 16263121]; UBE2M (BioGRID) [PMID 28581483]; UFL1 (BioGRID) [PMID 32807901]; UMPS (BioGRID) [PMID 26344197]; USP11 (BioGRID) [PMID 36490346]; USP15 (IntAct/BioGRID) [PMID 19615732]; VCAM1 (IntAct/BioGRID) [PMID 19738201, 22623428]; VCPKMT (BioGRID) [PMID 23349634]; VIRMA (BioGRID) [PMID 29507755]; VPS18 (IntAct/BioGRID) [PMID 26496610]; WDR77 (BioGRID) [PMID 28977470]; XPO1 (HPRD) [PMID 16263121]; XRN1 (BIND/IntAct/BioGRID/HPRD) [PMID 15231747]; YAP1 (BioGRID) [PMID 31501420].
ALDOA interacts with YWHAZ (IntAct) [PMID 15161933]; ZBTB18 (IntAct) [PMID 35800763]; ZC3H18 (BioGRID) [PMID 29298432]; ZDHHC5 (IntAct) [PMID 31402609]; ZP4 (IntAct) [PMID 23355646]; ZRANB1 (BioGRID) [PMID 35944360].